Organism: Homo sapiens
Source: TFLink, small-scale evidence

Targets (21):
- CD82 (CD82 molecule): chromatin immunoprecipitation assay, inferred by curator [GTRD, TRRUST]; PMID 15580298, 29087512, 27924024
- IL1B (interleukin 1 beta): chromatin immunoprecipitation assay, inferred by curator [GTRD, TRRUST]; PMID 11306276, 29087512, 27924024
- CCR4 (C-C motif chemokine receptor 4): chromatin immunoprecipitation assay, inferred by curator [GTRD, IntAct_via_DoRothEA, ReMap]; PMID 29126285, 18071306, 27924024, 24234451
- FOSL1 (FOS like 1, AP-1 transcription factor subunit): chromatin immunoprecipitation assay, inferred by curator [FANTOM4_via_DoRothEA, GTRD, ReMap]; PMID 13679379, 29126285, 27924024, 20211142
- CLU (clusterin): chromatin immunoprecipitation assay, electrophoretic mobility shift assay, inferred by curator [GTRD, HTRI, ReMap, TRRUST]; PMID 29126285, 10406964, 27924024, 29087512, 22900683
- NQO1 (NAD(P)H quinone dehydrogenase 1): chromatin immunoprecipitation assay, inferred by curator [GTRD, ReMap, TRRUST]; PMID 11035254, 29087512, 29126285, 27924024
- EGFR (epidermal growth factor receptor): chromatin immunoprecipitation assay, inferred by curator [GTRD, TRRUST]; PMID 29087512, 27924024, 10803405
- IL3 (interleukin 3): inferred by curator [TRRUST]; PMID 29087512, 8704203
- IVL (involucrin): chromatin immunoprecipitation assay, inferred by curator [GTRD, ReMap, TRED, TRRUST]; PMID 29126285, 27924024, 15790882, 17202159, 29087512
- NR3C1 (nuclear receptor subfamily 3 group C member 1): chromatin immunoprecipitation assay, inferred by curator [FANTOM4_via_DoRothEA, GTRD, ReMap]; PMID 11325517, 29126285, 27924024, 20211142
- SFTPD (surfactant protein D): chromatin immunoprecipitation assay, inferred by curator [GTRD, TRRUST]; PMID 10915785, 29087512, 27924024
- IL2 (interleukin 2): inferred by curator [IntAct_via_DoRothEA]; PMID 18769450, 24234451
- MT-CO2 (mitochondrially encoded cytochrome c oxidase II): chromatin immunoprecipitation assay, electrophoretic mobility shift assay, inferred by curator [GTRD, HTRI]; PMID 27924024, 9620167, 22900683
- MAPK3 (mitogen-activated protein kinase 3): chromatin immunoprecipitation assay, inferred by curator [FANTOM4_via_DoRothEA, GTRD, ReMap]; PMID 16050810, 29126285, 27924024, 20211142
- PTGS2 (prostaglandin-endoperoxide synthase 2): chromatin immunoprecipitation assay, inferred by curator [GTRD, HTRI, TRRUST]; PMID 22900683, 9620167, 29087512, 27924024
- CDKN1A (cyclin dependent kinase inhibitor 1A): chromatin immunoprecipitation assay, inferred by curator [GTRD, TRRUST]; PMID 10506225, 29087512, 27924024
- APOM (apolipoprotein M): chromatin immunoprecipitation assay, inferred by curator [ReMap, TRRUST]; PMID 29126285, 29087512, 21454713
- CDKN2A (cyclin dependent kinase inhibitor 2A): chromatin immunoprecipitation assay, inferred by curator [GTRD, HTRI, TRRUST]; PMID 17370299, 29087512, 27924024, 19340300, 22900683
- IL4 (interleukin 4): inferred by curator [TRRUST]; PMID 21799768, 29087512
- LORICRIN (loricrin cornified envelope precursor protein): inferred by curator [TRRUST]; PMID 12200429, 29087512
- SMAD4 (SMAD family member 4): inferred by curator [TRRUST]; PMID 11854297, 29087512

Transcription factor: JUNB (JunB proto-oncogene, AP-1 transcription factor subunit)
